Organism: Drosophila melanogaster
Source: Alliance of Genome Resources disease annotations
Evidence codes: IEA electronic annotation

Associated genes (1):
- Ald1 (Aldolase 1): implicated via orthology, IEA based on ALDOA (Hsa)

Disease: glycogen storage disease XII
A glycogen storage disease that has material basis in homozygous mutation in the ALDOA gene which encodes fructose-1,6-bisphosphate aldolase A, on chromosome 16p11.
Identifier: DOID:0061287
Synonyms: ALDOA Deficiency; ALDOA-RELATED CONDITION; Aldolase A Deficiency; GSD12; GSD XII; Red Cell Aldolase Deficiency
Parent terms: is a autosomal recessive disease; is a glycogen storage disease
